FAM86B3P (Homo sapiens): relations recorded in curated interaction databases

FAM86B3P interacts with FN1 (BioGRID) [PMID 21988832]; UBQLN1 (BioGRID) [PMID 21988832].